Organism: Caenorhabditis elegans
Source: WormEnrichr library GO Biological Process AutoRIF
Set type: genes linked to the term through PubMed papers that mention both

Genes (33):
- abhd-5.1 (Abhydrolase domain-containing protein abhd-5.1)
- acaa-2 (3-ketoacyl-CoA thiolase, mitochondrial)
- acs-20 (long-chain-fatty-acid--CoA ligase)
- acs-22 (Very long-chain fatty acid transport protein;long-chain-fatty-acid--CoA ligase)
- asp-18 (Peptidase A1 domain-containing protein)
- atgl-1 (PNPLA domain-containing protein;Patatin-like phospholipase domain-containing protein atgl-1)
- daf-12 (Nuclear hormone receptor HR3;Nuclear hormone receptor family member daf-12)
- daf-16 (Forkhead box protein O)
- daf-2 (Insulin-like receptor subunit beta;Protein kinase domain-containing protein;receptor protein-tyrosine kinase)
- daf-22 (Non-specific lipid-transfer protein-like 2)
- daf-7 (Dauer larva development regulatory growth factor daf-7)
- dhs-28 (Ketoreductase domain-containing protein)
- elo-1 (Long chain fatty acid elongase 1)
- elo-2 (Long chain fatty acid elongase 2)
- elo-5 (Long chain fatty acid elongase 5)
- elo-6 (Long chain fatty acid elongase 6)
- F46C5.9 (WD_REPEATS_REGION domain-containing protein)
- fat-3 (Delta(6)-fatty-acid desaturase fat-3;Fatty acid desaturase domain-containing protein)
- fat-7 (Delta(9)-fatty-acid desaturase fat-7)
- lbp-8 (Fatty acid-binding protein homolog 8)
- let-767 (Very-long-chain 3-oxooacyl-coA reductase let-767)
- lys-7 (Lysozyme-like protein 7)
- mdt-15 (Mediator of RNA polymerase II transcription subunit 15)
- mxl-3 (Protein mxl-3)
- ndg-4 (Nose resistant-to-fluoxetine protein N-terminal domain-containing protein)
- nhr-25 (Nuclear hormone receptor family member nhr-25)
- nhr-80 (Nuclear hormone receptor family member nhr-80)
- nhx-2 (Na(+)/H(+) exchanger protein 2)
- nrf-5 (Nose resistant to fluoxetine protein 5)
- nrf-6 (Nose resistant to fluoxetine protein 6)
- pept-1 (Peptide transporter family 1)
- sbp-1 (Processed sterol regulatory element binding protein sbp-1)
- ykt-6 (synaptobrevin family protein)

Set: very long-chain fatty acid biosynthetic process (GO:0042761)
